Organism: Rattus norvegicus
Source: Gene Ontology annotations
Aspect: biological process
Evidence codes: IBA biological aspect of ancestor; IEA electronic annotation; ISO sequence orthology; ISS sequence or structural similarity

Genes annotated directly (2):
- Ccr6 (C-C motif chemokine receptor 6): involved in, IBA; IEA; ISO
- Ccl20 (C-C motif chemokine ligand 20): involved in, ISS; ISO

GO term: thymocyte migration
The movement of a thymocyte through distinct intrathymic niches (e.g. medulla, cortex), where it receives a unique set of developmental cues required for T-cell development.
Identifier: GO:0072679
Synonyms: thymic lymphocyte migration
Parent terms: is a T cell migration
